Set: MP_MATERNAL_EFFECT
Species: Mus musculus
Database: MSigDB 2026.2.Mm, Mammalian Phenotype Ontology
Description: expression of a phenotypic trait in a female animal's offspring that is dependent on the maternal genotype
Exact source: MP:0003718

Members (97):
- Pla2g4a (phospholipase A2, group IVA (cytosolic, calcium-dependent))
- Axin1 (axin 1)
- Btg4 (BTG anti-proliferation factor 4)
- Slc30a4 (solute carrier family 30 (zinc transporter), member 4)
- Nlrp14 (NLR family, pyrin domain containing 14)
- Supv3l1 (suppressor of var1, 3-like 1 (S. cerevisiae))
- Plgrkt (plasminogen receptor, C-terminal lysine transmembrane protein)
- Nfia (nuclear factor I/A)
- Kdm1b (lysine (K)-specific demethylase 1B)
- Clspn (claspin)
- Khdc3 (KH domain containing 3, subcortical maternal complex member)
- Zfp57 (zinc finger protein 57)
- Afap1 (actin filament associated protein 1)
- Gja1 (gap junction protein, alpha 1)
- Hsf2 (heat shock factor 2)
- Nlrp2 (NLR family, pyrin domain containing 2)
- Zcchc8 (zinc finger, CCHC domain containing 8)
- Clp1 (CLP1, cleavage and polyadenylation factor I subunit)
- Rnf114 (ring finger protein 114)
- Nlrp5 (NLR family, pyrin domain containing 5)
- Haao (3-hydroxyanthranilate 3,4-dioxygenase)
- Neat1 (nuclear paraspeckle assembly transcript 1 (non-protein coding))
- Slc30a2 (solute carrier family 30 (zinc transporter), member 2)
- Prl7d1 (prolactin family 7, subfamily d, member 1)
- Dppa3 (developmental pluripotency-associated 3)
- Slc23a1 (solute carrier family 23 (nucleobase transporters), member 1)
- Nos3 (nitric oxide synthase 3, endothelial cell)
- Lepr (leptin receptor)
- Itgb3 (integrin beta 3)
- Eif4h (eukaryotic translation initiation factor 4H)
- Foxb1 (forkhead box B1)
- Atox1 (antioxidant 1 copper chaperone)
- Trp73 (transformation related protein 73)
- Kynu (kynureninase)
- a (nonagouti)
- Etnk2 (ethanolamine kinase 2)
- Zscan10 (zinc finger and SCAN domain containing 10)
- Cnr1 (cannabinoid receptor 1)
- Dppa4 (developmental pluripotency associated 4)
- Crh (corticotropin releasing hormone)
- Gpr3 (G-protein coupled receptor 3)
- Kpna6 (karyopherin subunit alpha 6)
- Ldlr (low density lipoprotein receptor)
- Tm9sf5 (transmembrane 9 superfamily member 5)
- Bub1 (BUB1, mitotic checkpoint serine/threonine kinase)
- Fau (FAU ubiquitin like and ribosomal protein S30 fusion)
- Nme1 (NME/NM23 nucleoside diphosphate kinase 1)
- Eif2ak4 (eukaryotic translation initiation factor 2 alpha kinase 4)
- Rbp2 (retinol binding protein 2, cellular)
- Zbed3 (zinc finger, BED type containing 3)
- Slc39a3 (solute carrier family 39 (zinc transporter), member 3)
- Csf2 (colony stimulating factor 2 (granulocyte-macrophage))
- Atp7b (ATPase, copper transporting, beta polypeptide)
- Adipoq (adiponectin, C1Q and collagen domain containing)
- Grb7 (growth factor receptor bound protein 7)
- Hormad1 (HORMA domain containing 1)
- Oas1d (2'-5' oligoadenylate synthetase 1D)
- Il11ra1 (interleukin 11 receptor subunit alpha 1)
- Cuzd1 (CUB and zona pellucida-like domains 1)
- Eif4e1b (eukaryotic translation initiation factor 4E family member 1B)
- Dlg4 (discs large MAGUK scaffold protein 4)
- Mre11a (MRE11A homolog A, double strand break repair nuclease)
- Nemp1 (nuclear envelope integral membrane protein 1)
- Slc39a4 (solute carrier family 39 (zinc transporter), member 4)
- Naa10 (N(alpha)-acetyltransferase 10, NatA catalytic subunit)
- G3bp1 (G3BP stress granule assembly factor 1)
- Anxa10 (annexin A10)
- Nlrp4f (NLR family, pyrin domain containing 4F)
- Tshr (thyroid stimulating hormone receptor)
- Mthfd1 (methylenetetrahydrofolate dehydrogenase (NADP+ dependent), methenyltetrahydrofolate cyclohydrolase, formyltetrahydrofolate synthase)
- Uchl1 (ubiquitin carboxy-terminal hydrolase L1)
- Leat1 (lncRNA Efnb2 associated transcript 1)
- Prl7b1 (prolactin family 7, subfamily b, member 1)
- Cdc20 (cell division cycle 20)
- H1f1 (H1.1 linker histone, cluster member)
- Ptgs1 (prostaglandin-endoperoxide synthase 1)
- Phex (phosphate regulating endopeptidase homolog, X-linked)
- Sprn (shadow of prion protein)
- Rras2 (RAS oncogene related 2)
- Pabpn1l (poly(A)binding protein nuclear 1-like)
- Rasa3 (RAS p21 protein activator 3)
- Airn (antisense Igf2r RNA)
- Nos1 (nitric oxide synthase 1, neuronal)
- Ube2q1 (ubiquitin-conjugating enzyme E2Q family member 1)
- Bloc1s6 (biogenesis of lysosomal organelles complex-1, subunit 6, pallidin)
- Apela (apelin receptor early endogenous ligand)
- Pmm2 (phosphomannomutase 2)
- Zar1 (zygote arrest 1)
- G0s2 (G0/G1 switch gene 2)
- Ooep (oocyte expressed protein)
- Inha (inhibin alpha)
- Ada (adenosine deaminase)
- Slc11a2 (solute carrier family 11 (proton-coupled divalent metal ion transporters), member 2)
- Csn2 (casein beta)
- Bsx (brain specific homeobox)
- Cblif (cobalamin binding intrinsic factor)
- Tmprss6 (transmembrane serine protease 6)
